# TG(20:1(11Z)/18:1(11Z)/22:2(13Z,16Z))

Organism: Homo sapiens
Source: Harmonizome dataset HMDB Metabolites of Enzymes
Set type: metabolite
Association: protein-metabolite associations by manual literature curation
Measurement: association by literature curation

Genes (34):
APOA1, APOA4, APOA5, APOB, APOC3, APOE, CD36, CEL, CES1, CETP, CPT1A, CPT1B, CPT2, DGAT1, DGAT2, LIPA, LIPC, LIPE, LIPF, LIPG, LPL, MGLL, MOGAT1, MOGAT2, MOGAT3,
MTTP, P4HB, PLB1, PNLIP, PNLIPRP1, PNLIPRP2, PNPLA3, PNPLA4, SLC27A1

Link: http://www.hmdb.ca/metabolites/HMDB50480
